# PMC9928866-Table1.DOCX-11-MSX2_5_MSX2

Organism: Homo sapiens
Source: Harmonizome dataset Rummagene Transcription Factor Associations 2026
Set type: transcription factor
Association: gene-transcription factor associations from automated text-mining of biomedical literature
Measurement: association by text-mining

Genes (19):
- CREB1 (cAMP responsive element binding protein 1)
- CTCF (CCCTC-binding factor)
- CTF1 (cardiotrophin 1)
- DBP (D-box binding PAR bZIP transcription factor)
- GATA3 (GATA binding protein 3)
- HNF1A (HNF1 homeobox A)
- HOXA3 (homeobox A3)
- HOXC5 (homeobox C5)
- IRF1 (interferon regulatory factor 1)
- MEIS3 (Meis homeobox 3)
- MTF1 (metal regulatory transcription factor 1)
- NEUROD1 (neuronal differentiation 1)
- NFATC1 (nuclear factor of activated T cells 1)
- NR1H4 (nuclear receptor subfamily 1 group H member 4)
- PCBP1 (poly(rC) binding protein 1)
- PPARA (peroxisome proliferator activated receptor alpha)
- RELA (RELA proto-oncogene, NF-kB subunit)
- STAT1 (signal transducer and activator of transcription 1)
- USF2 (upstream transcription factor 2, c-fos interacting)

Study: PMC9928866
